Disease: peroxisome biogenesis disorder 2A
Species: Saccharomyces cerevisiae S288C
Database: Alliance of Genome Resources disease annotations
Description: A Zellweger syndrome that has material basis in homozygous mutation in the PEX5 gene on chromosome 12p13.
Identifier: DOID:0080477
Synonyms: PBD2A; peroxisome biogenesis disorder 2A (Zellweger)
Parent terms: is a peroxisomal biogenesis disorder; is a Zellweger syndrome
Evidence codes: IEA electronic annotation

Associated genes (2):
- PEX5 (Pex5p): implicated via orthology, IEA based on PEX5 (Hsa), Pex5 (Dme)
- PEX9 (Pex9p): implicated via orthology, IEA based on PEX5 (Hsa), Pex5 (Dme)
